Basel-Vanagaite-Smirin-Yosef syndrome
Rattus norvegicus, Rat Genome Database disease ontology annotations

An autosomal recessive multiple congenital anomaly disorder characterized by severely delayed psychomotor development resulting in mental retardation, as well as variable eye, brain, cardiac, and palatal abnormalities. (OMIM)

Identifier: DOID:9005442
Synonyms: BVSYS; congenital cataract-microcephaly-nevus flammeus simplex-severe intellectual disability syndrome
Parent terms: is a intellectual disability; is a microcephaly; is a syndrome; is a Crouzon syndrome; is a cleft palate; is a Eye Abnormalities; is a Psychomotor Disorders
Evidence codes: ISO sequence orthology

Genes annotated directly (1):
- Med25 (mediator complex subunit 25): ISO from OMIM; ISO from ClinVar PMID:25527630
